# ZNF502 (zinc finger protein 502)

Organism: Homo sapiens
Source: ChEA3 tissue library, endocrine glands
Content: genes co-expressed with the factor in samples of this tissue

Co-expressed genes (300):
AC104304.4, RP11-22C11.1, RP11-696L21.2, AC091633.2, MRRFP1, RP1-127B20.4, HMGN2P40, DPPA2, RP11-173E2.1, RP11-325L12.3, HNRNPA1P55, RP11-42D20.1, BRD7P1, RP11-793I11.1, NPM1P12, NT5DC4, CATSPERT, AC073465.3, NPM1P22, ARL6IP1P2, PDCL3P6, SPIN2A, RPL9P30, RP3-412A9.15, RHOXF1P1,
CTD-2574D22.6, RP1-309K20.6, PPIAP15, MIP, BTF3P11, RPSAP8, RP11-641C17.1, FAM86MP, RPL7P56, RPL23AP78, AC096582.9, RP1-288M22.1, HSPE1P7, FGF20, RP11-526I8.2, RP11-613M5.1, HMGB1P41, AC079809.2, SPINK6, RPL23AP83, HIGD1AP18, OR13C8, RP11-2C24.5, RP11-490K7.1, TEX36,
RP11-438P9.1, RP11-829H16.5, FRG1DP, HSPA8P3, GPX6, RP11-572M11.2, RP11-615J4.4, GS1-531I17.3, RP11-708L7.7, RP11-429A20.2, CYP2D8P, RPL37P10, AC016700.4, RP11-266E8.2, OR7E23P, FAM32BP, FOXN1, GNPATP, RP11-316E14.2, RP11-118D22.3, SMIM17, PCBP2P3, MSTN, U82695.5, TRIM51,
RP11-46P12.1, AC008427.2, RPL9P3, PRR22, RP4-800G7.1, RP11-692C23.1, HAUS1P1, CCT7P2, CT55, SUDS3P1, RP11-524L6.2, HMGB1P9, GPX7, AP000436.4, RP11-325E14.5, RPL6P7, RP11-386G11.11, PIWIL4, TM6SF2, CTD-2384B9.1, PGAM1P4, RP11-357G3.1, AC055876.1, ZNF725P, RPL7AP73,
RPL7AP38, AC068134.10, RP11-386I14.3, KRT8P31, EIF3KP2, AL008723.1, RP11-178C3.1, ERHP1, PTP4A1P6, RP11-745I13.1, RNF5P1, ZNF346, RP11-404K5.2, AC073072.7, RP11-666O2.4, SNRPCP3, ADAMTS7P1, RP11-114H24.4, RP11-676M6.1, YWHAZP4, EEF1B2P4, RP11-874G11.1, RP11-463O9.1, RP11-566K19.5, GLOD5,
HMGB3P6, RP11-345J13.1, PLA2G1B, UBA52P7, RPL14P3, CLK2P1, HCG9P5, IL11RA, LDHBP2, RP11-325P15.2, RP11-744D14.1, IMMTP1, RPL15P18, LL0XNC01-16G2.1, RP11-677M14.5, LL0XNC01-221F2.2, AC020983.5, RP11-192C21.1, PHB1P3, RPS27P14, GAPDHP20, HMGN5, NPM1P9, RP11-472I20.6, CRIPTO,
RP11-281J9.1, MYL6P3, RP1-101G11.2, VDAC1P1, RP11-244F12.1, FDPSP1, RP5-1106E3.1, HNRNPA1L2, PRSS42P, LA16C-60G3.8, YWHAZP6, RP11-177C12.4, RPL23AP69, RPL12P32, RPL31P15, HSPE1P5, RPS4XP2, LYPLA2P1, NDUFA5P2, ZNF587P1, RP11-108K14.8, XXBAC-B33L19.15, PPIAP25, YIPF7, SUB1P1,
AC133965.1, RP5-1061H20.3, AP000343.1, KLK14, RP11-492M23.2, AMY1B, TSPYL4, RP11-1259L22.2, EIF3LP1, RP11-372E1.1, RPL12P33, RP11-296E7.1, RP11-524O24.2, RP1-159M24.1, HSPE1P4, TAFA4, TPI1P4, CTD-2550O8.7, AMT, CTC-398G3.1, SIRT4, ATP5F1CP1, CTD-2021A8.3, PPP1R42, USP26,
HNRNPCP2, AC078899.3, UBE2FP3, ATP5F1AP3, RP11-467I20.3, RP11-680H20.1, RP11-397E7.1, RP11-775J23.2, ZNF711, SERP2, ZFP69, RP11-389O22.4, PTGDR2, CTD-2061E19.1, ZSCAN26, C1QBPP2, ROBO3, GPS2P1, RPS15AP25, STIMATE, RPL4P3, CBX3P1, RPL7P5, ZNF223, KLK13,
ACTG1P23, RPS2P24, S1PR1, RPL23AP52, AC005517.3, CORT, RP11-113A11.1, NDUFB4P2, PPIAP1, RP11-360O19.5, SLC25A1P1, BCS1L, RFPL1, YJU2, RNF5, MS4A5, LAGE3, RP11-12M9.3, HIGD1AP12, TPT1P4, CHCHD2P3, RPS26P47, AC009120.8, CBY1, GSTK1,
RP11-549L6.2, NDUFA5P11, MXD3, RP4-583P15.14, RPSAP45, AMY1A, POLR3E, DNAAF11, ARL4AP2, PDE6G, TRIM45, RERGL, ADRA2A, ZNHIT2, NSMCE1, RP11-62H7.3, STAG3L4, RPL12P42, ASTL, RPS7P4, ACTG1P24, CTC-287O8.1, TMEM177, GLRXP3, NIT1,
PILRA, RP11-447H19.1, NEFL, BRD7P4, GCHFR, MEGF10, RP3-417G15.1, IFT27, RPL7AP6, AC018463.5, PPFIA3, TRIM51JP, RPS2P6, MYBPC3, RP13-15M17.1, RP11-119F7.3, PVRIG, RUMY1, CBX3P9, RP11-134K13.2, CTC-448F2.6, RPS4XP14, AC006014.8, RABGGTA, SPSB3
